Organism: Homo sapiens
Source: ChEA3 tissue library, ovary
Content: genes co-expressed with the factor in samples of this tissue

Co-expressed genes (300):
PHF7, OR7E125P, RP11-561N12.1, RP11-736I10.2, AC005105.2, AC020915.2, RPS15AP6, OR13C6P, CTD-2116N17.1, ICE2P1, YWHAZP7, CHTF8P1, PIEZO1P2, CHCHD2P8, RP11-404K5.2, MYL12AP1, BCLAF1P1, ZNF285BP, CTD-2509G16.3, DNAJA1P4, PCP2, OR2S1P, EFCAB9, RP11-20P5.2, UBE2D3P3,
AC092638.2, C11orf87, RP11-438O11.1, LYPLA1P3, AC109344.1, ZNF132, C2orf69, SDHCP1, MISO1, THPO, MSL3, NPM1P2, CYP4F29P, RP11-457D20.2, RP11-209M4.1, TSGA13, AC004980.9, VN1R78P, RP11-22C11.1, MTCYBP13, AL121578.7, TCAM1P, VENTX, SEPTIN8, GBX1,
RPS2P35, CFAP52, DNAJC18, HSP90B2P, RP11-723O4.3, ABC13-47656900H15.1, RPS20P21, ATP5F1AP3, RP3-486I3.4, FYB2, NGB, TOB2P1, VPS4B, ZNF391, SHKBP1, CTD-2007N20.1, CTC-360J11.4, CICP13, SLC2A5, DCLK3, KRT18P58, RP11-259G18.2, RP1-179P9.3, NEUROG2, HCG22,
RP11-536C10.1, RP11-173M1.5, WDR41, OAZ3, RP4-718P11.1, SDCBPP3, NPM1P10, IGHV7-56, RP11-574F21.3, EXOC5P1, BRMS1L, LINC00933, KRT18P26, OR2T29, SP5, RP11-30B1.1, RP11-333E13.4, TPCN1, BRD3OS, MARVELD3, KRT18P5, GVQW1, MKNK2, ERVFRD-3, RP11-179H18.5,
NLGN4Y, PPM1B, EPHA10, GABRA1, CPLX3, NCKAP5, RP13-347D8.7, GLCCI1, CYP2T3P, PUS10, RP11-274B21.1, WWOX, RPL21P129, HNRNPA1P12, HAUS6P3, HINT1P1, DEPDC4, CSRP3, MTCO3P12, CNDP1, GPR155, RP5-859M6.1, AC012454.4, RP3-521E19.3, KHDC1,
PPP1R11, AC000095.12, CSPG4P5, RHOJ, TSEN54, USP37, CLPB, KRT18P21, GGT2P, MVK, RP11-1379J22.7, RP11-571F15.2, WDR88, RP11-365D23.4, GPRASP2, DCAF8L2, NAP1L4P1, DORIP1, RUNDC1, BBS9, SLC2A3P4, HRH3, MVB12B, PNPLA4, RBM6,
OXER1, CTD-2349P21.1, MTAPP2, CHGB, SLC26A10P, RP11-208P4.1, SFSWAP, PRSS50, GNL3LP1, CICP16, RP11-551G24.2, RPL3P12, RBAK-RBAKDN, PIGA, ZBTB8B, HENMT1, STON1-GTF2A1L, BAK1P1, AC111200.2, ZP3, ZNF772, ABC12-47964100C23.1, YWHAZP6, MRAP2, RPL3P5,
RP11-368M16.6, RP13-36G14.3, GMDS, PKMP2, ANAPC4, SLAMF6P1, GOLGA2P6, ARMCX7P, RASGEF1B, PLCD4, SLC9A7, RP11-548K12.5, DCAF17, NPM1P46, MYO3A, SLC4A10, BET1, SLC17A4, PCDH11X, AC126544.4, SPIN3, TRIM3, RGS17, ZNF225, PTPRT,
HMGB3P1, HOXC5, EN2, RP11-551L14.4, BCRP7, PRR25, HNRNPCP6, TRBV12-3, PLEKHG2, FDXACB1, REXO4, RP11-252A24.2, SPATA2P1, ICA1, CASP16P, HAUS8, STS, RPL29P23, C20orf202, TBCEL, SNX29, HSD17B7P2, GALNT10, CFAP119, CFAP299,
SPATA31F2P, IL37, ZNF433, EXO1, KRT8P20, FAM3B, ZNF527, GARNL3, ATP6V1B1, IGHVII-78-1, TYW3, IGLVIVOR22-1, SLC14A2, CDC20B, COL20A1, RP11-228M15.1, CSTL1, NAT10, AC005042.2, TBC1D5, ZNF852, CCDC13, GLRX3P2, CPSF7, CTD-2410N18.5,
LTB4R, SLC22A15, IL5RA, CEP76, UBE2Q2P2, ZCCHC2, ODR4, HMGN5, TMPPE, KRABD5, NAAA, SEZ6L2, AC013467.1, AC010980.2, HPCA, WFDC1, RP11-395L14.13, ZFYVE27, KRT8P18, RP13-726E6.2, POLQ, RP11-323I15.2, RP11-317G22.2, ASH2LP1, ADSL,
JAM2, INTS2, AC026954.6, TAF5L, TERF1P1, RPSAP74, GRAPL, RP11-293K19.1, ZNF76, TBC1D12, SNRNP35, RP11-259G18.1, PBRM1, GLP1R, EPS15, H4C12, CTD-2207O23.10, INMT-MINDY4, DPY19L2P3, AC008074.1, FCAMR, EPHA8, GPAA1P1, ZSWIM6, ZFP2

Transcription factor: ZKSCAN4 (zinc finger with KRAB and SCAN domains 4)
